CDC42EP1
Homo sapiens, Harmonizome dataset Pathway Commons Protein-Protein Interactions

CDC42 effector protein (Rho GTPase binding) 1. CDC42 is a member of the Rho GTPase family that regulates multiple cellular activities, including actin polymerization. The protein encoded by this gene is a CDC42 binding protein that mediates actin cytoskeleton reorganization at the plasma membrane. This protein is secreted and is primarily found in bone marrow. [provided by RefSeq, Jul 2008] (NCBI Entrez Gene Database, 11135)

Link: http://www.ncbi.nlm.nih.gov/gene/11135
Set type: interacting protein
Association: protein-protein associations from low-throughput or high-throughput protein-protein interaction data
Measurement: association by data aggregation

Genes (796):
RAF1, ARAF, ZCCHC8, GSK3B, BRAF, MTA1, KLC4, MAP3K5, FZD10, PCBP2, PPP2CA, HOXA10, MRPL14, ESYT2, UQCRFS1, CDIPT, HECTD1, GFPT1, CLASP2, ELFN1, RBPMS, KIAA0930, RPL24, RPS27L, CAMSAP3,
KLC2, TIMM23, HIGD1A, ALG1, TP53BP2, STK3, RAPGEF6, AHNAK, XPC, MAGEB10, ZNF740, SLC25A21, TUBB6, H1-4, BAIAP2, MLF2, SEC61B, GIGYF1, ST6GALNAC6, CDC25C, CDK18, AP1G1, RAB7A, TUFM, ECPAS,
PSMC2, FHL3, INSM1, IMPDH2, HDAC4, STT3A, GYG1, HERC1, BRD10, TUBB2B, RARS1, EIF3B, USP54, PPP2R5D, CELF1, MRTFA, RPN1, PHF6, PHF5A, SLC2A1, ITGAL, DARS1, SH3PXD2A, AKAP8L, PIK3C3,
CYFIP2, RASAL2, PPA2, SEC11C, LGALS1, UBC, NADK, ZFHX3, MYBBP1A, RPS16, AJAP1, BAHCC1, NAV3, PRKAR1B, CSNK1E, DNAJA2, SMC4, DACT1, MARK3, ATP5F1C, MAP3K2, NAIP, FAM117B, SDHA, RRM1,
FYTTD1, ARG1, ERBIN, GTF3C4, SQOR, KANK2, TRIM28, TGFBRAP1, TMPO, SUCLG1, ARID4B, TPD52L1, DDX6, MTA2, GEMIN5, RHOQ, HSD17B12, ABCA9, CDC26, JUN, ZNF703, CLN6, CEP170B, ETV3, RPS7,
KIF20B, IQGAP2, PAK4, NOL8, TEX15, ABRA, PTBP3, RBM4, MAP3K1, MAGOH, ZBTB40, MAP7D1, EIF3I, KIF12, TNR, KIF5B, ADGRV1, CDC42, RALY, RUBCNL, KIAA0319, TRABD2A, SNRPD2, RPL23, SMC3,
SF3B2, PSMA3, WIPF1, LBX2, YWHAB, NELFA, CEPT1, CACNA1G, POP4, PPP2R5C, FOXK2, ZC3H7B, AIMP2, HNRNPH1, DHX58, ZZEF1, LRP1B, GTF3C6, SACK1B, TMTC2, BPTF, ADRM1, RUNX2, OSBPL8, SMTN,
LUZP1, MBD3, KALRN, GIPC1, TNS2, RCN2, EMD, SEC22B, OBSCN, ATM, DNAJB12, SLC25A13, HGS, PPP6C, PUF60, PALD1, NCOR1, EIF4G2, MYC, MARK2, SACS, MTRF1, HEATR1, PI4KA, CCDC77,
TARDBP, POLG, FANCM, SUGP2, PLEKHA7, SLC25A1, PKM, SLC16A1, MAGED2, ELOC, UBTF, PGD, BAD, SDF2L1, LETM1, OSGEP, GLUD1, APC, PARP8, XPO5, RAB1B, YWHAH, MAP1A, CKAP4, NDUFA8,
PTPRA, CLPP, HSPA1B, NUP205, RAB11FIP5, SCO2, RPL21, PDHA2, CCDC6, CNOT11, CRTC2, STAT1, FKBP8, LCN12, HMMR, SETX, PML, VPS33A, CELF2, FZR1, AGPAT1, AXIN1, EDARADD, ATP5F1A, MARS1,
EIF3G, PHLDB2, HYOU1, EPC1, STAM, HAX1, TXN, DIP2B, COPB1, WNK1, TMPRSS11A, GTF3C3, TIMMDC1, ABLIM1, COPA, BICRA, SLC25A12, SLC1A5, RNPC3, SLC25A11, FOSL2, KSR1, LMO7, ADAMTS20, RPL6,
TANC2, GRIP1, MAGI1, RFC3, VPS18, RPL7, ATP5MK, DMTN, PPIP5K2, PIK3C2A, TNPO1, SCN3A, KIAA1671, NUP98, FRG1, ATP2A2, RPP30, BACH1, RPL29, PRG4, TBC1D22B, DIAPH3, TRAP1, SHROOM3, FOXO3,
CSNK1D, CAVIN3, DYNLRB1, PPP2R5E, CNOT4, MRGBP, TRAK1, BSG, PGRMC1, CCT5, SF3B1, MCF2L2, TUBB4B, RBMS1, RBFOX2, PSMD3, BRWD1, NFIL3, XYLT1, CHD4, MUC3A, GTF3C5, SLC25A3, RPS27, CDK16,
ATP5MF, FAM110B, MTREX, MAGED1, STAT2, THOC2, CCDC85C, IPO7, DFFA, TCP1, AHNAK2, FOXC2, SACK1H, RPLP1, SHE, TBC1D5, HADHB, PLEKHA5, DENND4C, MDFI, PSMD2, PLA2G4A, H3-3A, HDAC7, FLII,
CDK5RAP2, DNAJB1, DIRAS2, PITX2, ENKD1, TARS2, TBC1D22A, SACK1D, EXOSC1, RAD50, ADNP, ARHGEF17, HSPH1, DDX47, ARHGEF2, MAP3K7, ZC3H18, S100A11, HSD17B4, ALPK3, RPL5, CPSF2, CDC14A, TOMM70, XKRX,
PHB1, HSP90AA1, TECR, CNTN5, YAF2, ZNF586, GPR158, PADI2, MICOS13, SHKBP1, TDG, UBA1, MAP2K1, EXO1, DYNLL2, DNAJB11, DENND1A, CENPV, TAF15, SH3RF1, SRGAP2, RIMS2, QPCTL, USP36, RAB11FIP2,
PREX2, MCTP2, MAP2, HK1, SNX19, PRKDC, PPP2R2D, RB1CC1, TOMM22, ACSL4, DDOST, CCT2, HNRNPM, NARF, SSR3, EDC3, CALM1, ABCB1, TRRAP, TNFRSF18, PPP2R3B, TBC1D1, BLTP3B, ZNF106, CALD1,
PSMC5, ERI2, LIMA1, EIF4E2, PDCD7, RFX7, DENND6B, DDB1, CSMD2, MAX, STIP1, CBL, TPH1, PASK, TRIM21, RPN2, SNRPF, GAPVD1, R3HDM2, TRIM32, TTC28, TUBA1A, KCNG3, C4A, RUVBL2,
VIM, ERP44, SBNO2, NCOR2, DUSP15, SRRM1, MARK1, MED12L, NELFB, XRCC6, POLDIP2, PLEC, GANAB, EHHADH, CANX, H2AZ1, FASTKD1, SLC7A5, RPS2, CDK17, IRS4, LOX, UPF1, TUBA1C, COPG2,
CCT3, LARP1, RBFA, PCMTD2, SLC25A6, TENM2, MAST2, RUBCN, GCN1, GATAD2A, CROCC, CRTC3, RAG1, SF3A1, CTNNB1, IQCB1, HNRNPUL1, YWHAE, OGT, DNAJA1, EP400, GCDH, CCNT1, NRDC, PHF20,
SNRNP48, HACD3, USP10, FLNA, PDS5B, SIPA1L3, MFHAS1, CTBP1, AGK, SLC25A4, RTKN, TUBB3, ANLN, MGME1, MAST4, DDX51, SLC3A2, CALCOCO2, MIB1, HDAC5, CSF1, SORBS2, PLOD2, LIMS1, PIK3R4,
GYS1, SH3RF3, NCKIPSD, CEP55, LARS1, CCT4, CEP170, ATP1A1, CYLD, GIGYF2, FANCI, PDLIM4, GRIA4, ATP5PO, TRIM33, ACACA, SLC25A19, HOXB5, RPRD2, SAMD4A, LZTR1, GTF3C1, RICTOR, KPNA2, SDF4,
RPLP0, TAF2, DNAJA4, CCT6A, HSPA4L, YWHAG, RPL31, TPP1, PLSCR1, SLC25A10, DENND3, SHANK2, FOXK1, CLEC11A, HUWE1, VDAC1, TEX2, IARS1, PTPN13, WDR6, NPC1L1, OTUD4, HSPBP1, SMYD4, PPIH,
TP53, TSC2, PPP6R3, BAG2, RBM14, TBL2, MIDEAS, PHB2, DPM1, RRP1B, FAF2, LAGE3, SYNE1, TMED10, H2AC4, BUB1, IQGAP3, TRAFD1, CTR9, BANF1, UVRAG, PLEKHH1, H1-1, ZNF354B, RALGAPA1,
DENND4A, TBC1D4, KARS1, KLHL40, IGF2BP2, HSPB1, RBM39, CLASP1, PI4KB, SUCLG2, ABCA1, SSR4, AMPD2, EIF3H, POLR2H, SF3B3, ACTC1, CAD, PTPN14, SEC61A1, CBFB, CCM2L, PELO, HLTF, RPS21,
TUBB4A, TMEM131L, ACOT8, HADHA, IFIH1, IL1B, MAD2L1, UBA52, IL16, XPO1, USP48, ZBTB18, PIMREG, LRRFIP2, ACACB, RPL26L1, VIPAS39, PRR11, TRPM1, NUP160, NOMO2, MYH2, GARRE1, PPFIBP1, ATP6V1D,
HNRNPF, KMT2A, KLF10, SLC25A22, UNC45A, PFKFB2, CYBA, STUB1, FRMPD4, XIRP1, TOP2B, PRRC2A, HNRNPC, KIF1C, TIMM50, YWHAZ, NUCLEOLIN, TMEM33, RBBP7, PSMC1, MAP2K2, SAMD4B, ARFGAP1, RALGPS2, REEP4,
RRP36, USP8, CHAF1B, CFAP91, XPOT, SERPINH1, FAR1, AURKB, HCFC2, WDFY3, TIMM13, AGAP3, SUPT16H, FRMD6, BBS9, RAB11FIP1, IMMT, CYB5R3, MYO18A, MAPKAP1, MATN4, SGO2, CTNNA1, NUP93, CFL1,
HIRA, MTHFD2, UBE2S, EPB41L3, CLSTN1, MCM4, KIF1B, CAMKK1, DNAH8, MSH6, MTMR12, YWHAQ, NPTX2, PRPF8, ZMAT5, PPFIA1, ARID5B, KRTAP4-12, PPM1H, LYPLAL1, AIFM2, CYP2U1, CLPB, CIAO2B, SAMD9L,
PFDN2, ZNF541, ATXN10, NAV1, SSR1, ASPH, R3HDM1, PCM1, FERMT3, GABRR1, VCP, ELAVL1, NCKAP1, CLPX, SLC25A33, BRCC3, RUNX1, SRPRB, OPHN1, RUVBL1, VPS33B, FN1, HSPA4, SPTLC1, ZFP36L2,
KDELR2, SMARCA5, EPRS1, STAT3, RPL18, PRPF3, H2BC14, BECN1, USP7, POLR3A, COXFA4, LGALS7B, TENT4A, RPL3, SPATA31H1, DOCK11, XRCC5, NF1, RPL13, PKP2, MUC5AC, CDV3, AP4B1, SORBS1, NPR1,
IRS2, RGPD4, CAMSAP2, PTBP2, MYO1D, DDX24, PTBP1, ETV6, SMC6, PUM1, TCF20, RBM10, SLC39A7, MAIP1, TUBA1B, MAT2A, TUBA4A, CSNK1A1, MATR3, DYNC1LI1, RHBDD2
